# Osteoporosis, Senile

Organism: Homo sapiens
Source: DisGeNET, all sources
Class: Disease or Syndrome

Score 0.3 or more (61):
- LRP5 (LDL receptor related protein 5)
- PTH (parathyroid hormone)
- REN (renin)
- WNT1 (Wnt family member 1)
- TNFSF11 (TNF superfamily member 11)
- ACTG1 (actin gamma 1)
- ADCY5 (adenylate cyclase 5)
- ANXA2 (annexin A2)
- ATIC (5-aminoimidazole-4-carboxamide ribonucleotide formyltransferase/IMP cyclohydrolase)
- CA2 (carbonic anhydrase 2)
- CALCR (calcitonin receptor)
- COL1A1 (collagen type I alpha 1 chain)
- COL1A2 (collagen type I alpha 2 chain)
- CYP19A1 (cytochrome P450 family 19 subfamily A member 1)
- CYP24A1 (cytochrome P450 family 24 subfamily A member 1)
- ENO1 (enolase 1)
- FGA (fibrinogen alpha chain)
- FGB (fibrinogen beta chain)
- GAPDH (glyceraldehyde-3-phosphate dehydrogenase)
- GPD2 (glycerol-3-phosphate dehydrogenase 2)
- GPX1 (glutathione peroxidase 1)
- GSN (gelsolin)
- IDH2 (isocitrate dehydrogenase (NADP(+)) 2)
- IL6 (interleukin 6)
- IL6R (interleukin 6 receptor)
- LTF (lactotransferrin)
- PNP (purine nucleoside phosphorylase)
- TNFRSF11B (TNF receptor superfamily member 11b)
- OXCT1 (3-oxoacid CoA-transferase 1)
- P4HB (prolyl 4-hydroxylase subunit beta)
- PKM (pyruvate kinase M1/2)
- PLEK (pleckstrin)
- POMC (proopiomelanocortin)
- PSMA2 (proteasome 20S subunit alpha 2)
- PSMA5 (proteasome 20S subunit alpha 5)
- RSU1 (Ras suppressor protein 1)
- CLEC11A (C-type lectin domain containing 11A)
- SOD2 (superoxide dismutase 2)
- TGFB1 (transforming growth factor beta 1)
- TLN1 (talin 1)
- TPI1 (triosephosphate isomerase 1)
- TPM4 (tropomyosin 4)
- U2AF1 (U2 small nuclear RNA auxiliary factor 1)
- VCL (vinculin)
- VDR (vitamin D receptor)
- PDLIM4 (PDZ and LIM domain 4)
- KL (klotho)
- WDR1 (WD repeat domain 1)
- GPC6 (glypican 6)
- TUBA1B (tubulin alpha 1b)
- CAP1 (cyclase associated actin cytoskeleton regulatory protein 1)
- CCT2 (chaperonin containing TCP1 subunit 2)
- PRDX3 (peroxiredoxin 3)
- PARK7 (Parkinsonism associated deglycase)
- MGLL (monoglyceride lipase)
- DAAM2 (dishevelled associated activator of morphogenesis 2)
- PGLS (6-phosphogluconolactonase)
- ZDHHC13 (zDHHC palmitoyltransferase 13)
- GORAB (golgin, RAB6 interacting)
- ANTXR2 (ANTXR cell adhesion molecule 2)
- RAB7B (RAB7B, member RAS oncogene family)

Score below 0.1, mostly text-mined (12):
AGT, GH1, GSK3B, HSD11B1, IL11, LMNA, OGN, PSEN1, PSEN2, TRAF3, SOST, SMURF1

UMLS: C0029459
